Organism: Homo sapiens
Source: ChEA3 tissue library, urinary
Content: genes co-expressed with the factor in samples of this tissue

Co-expressed genes (300):
WDR3, SNRNP48, ZNF280C, NOC3L, ANAPC1, PHF6, DNA2, MAP3K7, FANCM, POLA1, KRR1, BCLAF1, ZSCAN12, GTF3C3, ZBTB33, BLM, HBS1L, UTP15, G3BP1, TAF2, TCERG1, NUP155, TMPO, NCBP1, ZUP1,
SASS6, MTREX, RFC3, NOL11, RNGTT, EDRF1, TXLNG, UTP20, NAA25, TXNDC16, G2E3, TTK, BUB3, CCNT1, WDR36, FANCD2, PPAT, SENP1, HEATR6, RPAP3, XPO5, AGTPBP1, WAPL, SRSF1, FANCB,
TTF2, NUP88, DDX20, TFAM, SRPK1, TBC1D31, LIG3, HAUS6, GTF2H3, SGTB, TAF4B, PARPBP, KIF20B, U2SURP, CHD1, TEX10, AMD1, XPO1, ALKBH8, PRPF40A, TOPBP1, BRIP1, NUP133, RBM27, NUP50,
DEPDC1, GMPS, MED12L, KNL1, MSH6, IREB2, RBM26, DIS3, CCDC138, NUP205, NUP58, PUS7, SCML2, IPO5, POLR1B, NAA15, ATP11C, HSF2, NDC1, USP37, FIGNL1, CPSF2, KIAA1586, SUV39H2, DHX9,
HEATR1, ZFR, MCM8, LIN9, SPRTN, NPAT, SERBP1, RBM12, KIF14, MIS18BP1, PANK3, RIF1, PPM1E, INTS7, TEX15, ZNF146, XPO4, SLF1, WDHD1, RFC5, PRKD3, UBA2, FBXO5, WDR75, GEMIN5,
KLHL23, VRK1, CCDC43, TPP2, LARS1, KIF11, WDR43, SUPT16H, MCM10, ZNF215, CEP57L1, BRCA2, MPHOSPH9, TSR1, TMX1, RLIM, CCP110, SCAF8, CDC40, TRDMT1, RBL1, GSTCD, IPO11, PCGF6, TIPIN,
ORC2, SLC6A15, YTHDC2, TNPO1, CENPE, SYNCRIP, DDX18, ZNF644, ZGRF1, PRMT3, CHML, PM20D2, FANCI, GNL2, WDCP, GPR180, WDR12, SIKE1, DDX52, POLR3A, SRBD1, ABCE1, NKRF, ZNF398, HNRNPR,
ZNF887P, MCMBP, CKAP2, POLE2, SKP2, IARS1, EXO1, PPP1CC, ZMYM1, TDP1, ERCC6L, PHF3, FAM169A, QRSL1, PRIM1, MATR3, NCAPG, RAD18, DCP2, XPOT, PDCD2, NUP153, APC, TAF5, MAK16,
ZNF180, ZNF678, MRPS30, PDCD11, PAX3, WDR33, DTL, DDX21, NVL, GREB1L, USP1, RAD1, TPR, CARNMT1, CENPF, INTS13, LBR, ZBTB39, CDCA7, VPS33A, NEDD1, CEP295, PIBF1, KIF2A, XRCC5,
ATAD2, CCDC117, SRSF10, LRCH2, BUB1B, ASF1A, DDIAS, RBM15, FIRRM, ZFAND4, HNRNPC, KPNB1, PAICS, KIF18A, MED23, KBTBD6, STIL, AUNIP, GATC, CHD8, RAPGEF6, TASOR2, AQR, ZNF92, GPR63,
CDC27, CDC7, CIP2A, TARS1, CENPI, SYCP2L, MAD2L1, KIF23, DCLRE1A, ZNF449, SMC3, PRPF39, ANAPC7, CKAP5, CCDC77, RPRD1A, RNF138, CTPS1, RPF2, DBF4, TRMT5, POLQ, HEATR3, UBE3D, DHX15,
SLAIN1, SLC35F1, VMA21, TGDS, RIOK1, SPAST, USP9X, NCR3LG1, CDK1, CLCC1, WDR76, NCAPD3, CSE1L, NUP43, TRIM37, EXOSC2, ZNF286A, FBXO30, SCML1, POLR2B, SP4, SLC35G1, ALG6, MCM4, SDE2

Transcription factor: ZBTB24 (zinc finger and BTB domain containing 24)
